ALVA31
Homo sapiens, Harmonizome dataset BioGPS Cell Line Gene Expression Profiles

Human primary prostate tumor cell line. (BRENDA Tissue and Enzyme Source Ontology, BTO_0003850)

Set type: cell line
Association: gene-cell line associations by differential expression of gene across cell lines
Measurement: gene expression by microarray

High expression (2161):
LOC100127886, PPP1R13B, KRT32, SERPINB5, CDH22, ADGRD2, CPA1, LRP2BP, RAB40AL, PAGE1, STAMBPL1, PRSS3, ZNF248, ACOX2, HTR2A, ZNF671, FAM120C, H3C6, H3C11, FSTL4, MAGEA10, TMEM156, DNAH7, MMRN1, CD33,
SGCA, SAA3P, IKZF4, AIRE, CLCN1, KRT75, ABI3BP, FAM106A, B3GALNT1, H2BC3, ARSD, MTERF1, TAS2R1, POU5F1P4, GABRA3, EPHX3, CACNA1D, OPRD1, OTULINL, ZNF816, PRMT8, PPARG, OR7A10, DUX1, RPL23AP53,
NBR2, H2AC18, TAS2R4, ANXA10, CCK, SYT12, IMPG2, ZNF440, HCG4B, LTB4R2, AVPR1A, NHERF4, MAK, CMAS, ADGRF1, KCNC2, RASSF8, RPA4, TTLL5, FAM32A, RNF186, TFCP2, IFNA7, POLR3B, BLTP3B,
RSPH14, FOXB1, MRPS35, ASB9, CSH2, PMCHL1, PURG, GP1BB, IFNA14, BTBD7, YARS2, OSBPL7, FH, TNFSF15, MAT2A, SLCO1B3, DUSP12, POLR1B, GABRA6, RAB40A, ANXA7, UCP1, RPS24, FAM110D, MED21,
PYGM, LRAT, RIC8B, DDR1-DT, NDUFB7, COMMD3, GTPBP8, RPP14, ADH1B, NOL4, GRPEL1, NPM1, EMCN, LRCH1, GSG1, DISC1, SLC9A7, FUT5, PTPN2, PAICS, ALAS2, NUDT11, ERCC6L, GSPT2, KIAA1661,
WDR83OS, ZNF551, SURF2, VDR, NSUN6, CYP4B1, POLR2C, PPAN, ZNF669, ANXA11, MRPL19, RPP40, EFCAB11, RBPJL, ADK, NAPG, MTERF3, KCNAB3, IFNA16, ZNF721, ECSIT, EPX, NOP16, CRIPT, MARCO,
GADD45GIP1, NOX3, UBL5, NDUFA7, HSPE1, NGDN, ENTPD2, POLR3G, GRIA4, AVPR2, COX7C, ZBTB1, KCNE5, TLE6, OXSM, GPR45, ATP5ME, GSTCD, COX7B, INTS13, SNTB2, UBE2E1, LOC79999, NT5C2, LDHB,
VDAC2, COX17, CACNA1E, SLIRP, ZNF639, ECD, NOL8, PPA2, LDHAL6B, ASCL3, OR7A17, NDUFAF7, CSH1, TRBC2, FCER1A, BRIX1, EIF5, TIMM8A, LHX5, PFDN2, CDCA4, ZDHHC3, PLA2G12A, H4C1, IKZF3,
ADO, ITGB1BP2, OTC, ERGIC2, CDX4, BMAL2, SLC10A2, ATXN3, ISCA1, GHSR, RPL26L1, SPAG11B, PAX4, DYM, FGF20, ZNF430, ABCE1, KRT37, CAMK2G, PPIAL4A, MLNR, IL2, ADRB1, AHSP, TAF1B,
FBXW12, H4C2, FAM66D, CRP, SH2D3A, HOXB13, DAGLA, ACTN2, RPAP2, TEX12, LOC100506571, HSD17B3, SLC52A1, CYSLTR1, CXCR3, S100A14, CTNNA3, OR3A3, CELA2B, ARL14, KANK3, FOXP3, PGM5, GPR17, NPR3,
HIC1, MAP2K7, HMX1, PRDM14, MPL, DIO1, H2AP, S100A5, FLJ21369, H2BC4, H2BC11, ESPN, ZNF234, FOLH1B, TTN, TRAV8-3, PPFIA3, EMSY, SYCP1, PTPRS, OR7C1, PGC, TBX4, LINC02249, PCDH11Y,
GDF2, SLC2A4, STX1A, HYAL4, AOC3, GFI1B, H2AC15, HRG, UBQLN4, TMEM143, TAOK1, MAGEB4, GNAT1, CYP19A1, CRACDL, ZNF44, ENDOU, VCPIP1, KIAA1654, CACNG2, TRMT61A, LRRC14, ANKRD40CL, RAN, DCAF13,
PRKAB2, FASTKD2, SEC14L3, LHX1, TREH, IGH, LOC284244, ZC3H7B, XRCC2, SLC26A1, NPY4R, CNTN5, TCL6, ALOX12B, NPVF, GUF1, CCT8L2, PAK1IP1, BPNT1, TNNC2, L2HGDH, SCT, TRPV1, LSM12, FOXO4,
G3BP1, SCGB1D1, LORICRIN, WSCD2, SFTPC, VENTXP1, NGB, SDK2, F12, LPAR1, CHMP2B, SLCO1B1, CT62, BMI1, SLITRK2, ACP1, IAPP, NTN3, CHRNB3, CLDN17, RPL37A, SLC4A10, DGKE, METTL18, CCL16,
MROH9, CDH20, IPPK, GRIP1, MGC4859, KRT35, SNCB, ATF7IP, USP19, ZNF611, C19orf73, NOP14-AS1, MGAT4C, IL25, CCT3, SH2D3C, IFNA8, PPBPP2, NDUFB3, LOC100287590, MYH15, CRYBA2, SOCS7, ULK4, FXN,
RTRAF, ZNF221, IGLV6-57, LFNG, DOHH, DIP2A, CA4, EGOT, SETD3, ADAMTSL2, FKBP3, TAS2R16, CKS2, PRKG1, NAT8B, HNRNPM, PCDHGA11, PTRH2, C5AR2, GYS2, CAPRIN2, PARPBP, PSMC1, TNMD, DDX24,
CEACAM4, ZNF41, APOA4, MZT2B, FXYD1, PPIF, SYNGR4, TEX10, P2RY14, TNP1, RAB5A, BPI, MRPS16, MSMB, TIGD6, RBM17, MRPL9, GEMIN6, UNG, H2BC10, RPS21, DRD4, SCGB2A2, ASNSD1, ETNK1,
POLR3K, MRPL46, SRP72, JMJD1C, BOP1, ALDOB, DKKL1, MED7, GOLT1B, ANKRD34C, GPR88, MAGEA5P, CCNK, SNX29, ZNF304, SNRPN, MYBPC1, LOC729164, LILRP2, NOL11, CEBPZ, IL21, GPR85, UMPS, H3C3,
GDF3, NCBP1, SP3P, ESF1, CYP3A4, FCGR1A, B3GALT1, KAT6B, OR11A1, GH2, PLA2G1B, C8G, FAM135A, CACNA1G, SEC61B, MAGEC3, TCF21, RPS11, LEP, TRIM10, QTRT2, GABRB2, NIPA2, DCC, BMP3,
RAD21L1, DNAAF8, SSTR5, DUSP26, TNFRSF10C, CLEC1B, PCDHA2, WIF1, HPCA, GPC5, RGS6, CHRNA1, CDH15, NPHS1, PCDHGB6, MTCL2, NSG2, DLG4, YWHAH-AS1, NXF2, TAS2R14, CRYGB, PRLH, BSN, CA3,
FABP4, PKP1, CELF3, SCN2B, SLC6A3, ABCC8, ZNF780B, SIX5, SLC22A11, PTTG2, IZUMO4, ST3GAL1, LAMA3, KHDC1L, LY6H, TFF1, TMPRSS6, FMO5, STMN2, RHBDL1, PWAR5, IL2RA, ALPI, EFR3B, ZNF124,
KRTAP1-1, TCHH, HHLA1, SETD1A, RPL27A, POU3F4, SCN11A, CNGA1, CCDC121, CYP2A13, LPAL2, HSP90AA1, MMP10, CYLC2, PKDREJ, RPL35A, OSM, ATG16L1, GNL3L, EMC8, LRTM1, RFX3, SIDT1, PLN, FIP1L1,
CLEC4A, PBOV1, ZNF225, TMOD2, CENPI, LINC00588, ZNF257, DEFA6, HAS1, H1-5, ORC6, OLAH, PLA2R1, TLR7, GRM4, CCDC144A, TTC1, PQBP1, NDUFA8, GNRH2, SLC6A5, SEC14L4, DNAH17, GRP, POLR2B,
H2AC4, HSPD1, MSTN, CKS1B, ELOA2, ACSM1, ZC3H14, TSR1, INS, RNF115, RPL38, PPFIA2, ABCA6, ARPC5L, MMP13, CFAP44, ZNF254, FHL5, MTUS2, SBSPON, KRT84, GARNL3, NOS2, TAF1A, PAPOLA,
PITPNM3, PPAT, C9, ZNF674, ALDH1A3, S100A7, ALDH3B2, NAIP, MED18, ACTL6B, MUC7, GET3, COQ2, CUX2, ZNF362, PKD2L2, NDUFB2, TRA2B, MAIP1, IL17A, SEMG2, MRPS18C, PHB1, SCN7A, RLN1,
CYP2R1, HDAC6, SNX29P2, ACTL7A, ABHD10, EFCC1, SUZ12P1, EVX1, TPH1, HGC6.3, SLC4A8, PSMG2, IL3, SIVA1, PHF24, DDX4, ABHD18, PAM16, ATP5MJ, BZW1, ADGRV1, WDR43, DOCK5, ABCB11, RAB9BP1,
NDUFB6, PRG3, PRDM8, MGC12488, SLC2A2, USH2A, PPP1R17, EXPH5, DYRK2, CCL18, POU2F3, MYH8, PMS2P4, CLBA1, CACNA1B, FOXL1, LRRC19, SEH1L, DMP1, FAM90A1, MYOG, ZNF492, S100A13, CPS1-IT1, ADAM3A,
ATP8B1, CX3CR1, NMD3, CCN6, ZNF696, FGF3, EDDM3B, NBN, THAP9, CCDC134, ZNF587, ZNF682, VPS33A, SLC35E1, H4C6, TSR2, CDKN2AIP, RIMS1, ZBBX, NUBPL, OLFM4, MUSK, ZNF174, TCP10L, H3-4,
PDE4C, HPGDS, FMO3, IL18, COXFA4L2, MATN4, OR5I1, DPYS, PPEF2, PCDH8, FBXO4, NKAIN1, RABEPK, TSNAXIP1, C19orf53, COTL1, SNRPE, TXN, SNRPG, TUBA3D, KLRC4, KCNIP2, NIN, ACADL, SLC35F2,
HAAO, CHRNA4, GAN, HLA-DRB4, MACF1, SIM1, GPR20, NPY2R, KCNV2, KLHL20, FABP2, SOX1, TBCCD1, SOX14, FBXO21, NUDT7, PSMA5, JAK3, VWA7, MCF2L2, ZNF157, RERGL, OR51E2, EXOSC4, NIF3L1,
ATP9A, DKFZP434C153, MAGEA11, RAX, TASL, KLHL41, CHML, LY6G6D, KIF17, IL26, SAMD14, CADPS2, CCDC71, SLN, LRRN2, HSD17B2, NPFFR1, HPN, DCLK2, CNPY4, SERPIND1, PIK3R5, MAGEC2, LONRF3, CACNB4,
FABP6, RPLP2, APOA2, KCNJ4, SMA4, ZNF586, ELAC1, GUCA1B, ERBB4, CCDC81, TRHDE, TPTE, GZMB, C5, CCDC88C, CSF3, IGKV4-1, TFF3, SCEL, SLC7A10, CD1E, LOC100287387, TCAP, MAGEA1, ALOX12P2,
PGK2, PRDM16, UNC13A, CENPO, PPP4R4, PRM2, SSTR3, CAV3, PP14571, SLC5A12, ZNF8, SOX15, HPCAL4, CSRNP3, TMPRSS11E, PEX5L, AFF3, SUCLG1, HK3, CXCR6, CYRIB, SIGLEC6, MS4A2, ST3GAL4, CLDN18,
ORC3, CLEC4E, CAMK2A, DENND6B, OR7E87P, SLC19A4P, AHSA1, PSORS1C1, SLC4A5, SRSF7, GJB5, TPRKB, RFPL1S, GDNF, MNAT1, RNF8, DPP4, SMG1, TSR3, TUBA4B, ALPK1, NHLH2, TOE1, FKBP6, DNAJC9,
ALKBH4, HTR7, RECQL, CA7, AANAT, MAGI1, ZNF80, PPID, SCGB2A1, TIMM22, AFDN, DLGAP2, ZNF665, QSER1, PDE6C, CCDC40, FLJ13224, KIAA0894, IRAK3, TARS2, TRDN, OR2F2, HK2, TTC21B, CATR1,
C1QA, MAP9, GNG13, FBXW10B, TRAFD1, MMP20, CNMD, GRK4, ING3, NIPAL3, CAPN6, TBC1D22B, MTNR1B, POM121L2, PSMA3, SLC13A1, SIGLEC8, ITGB1BP1, LOC100294145, DKC1, SDHB, CRYBB3, IGF1, GSC2, DNAI7,
PTH, LILRB2, TRHR, CD320, LINC00597, ZNF132, TYROBP, PF4V1, ZNF549, ACTL6A, FERMT1, PRDX6, SOX30, SLC22A13, NEUROG2, TSPAN5, CXCR2, NDUFV2, UNKL, CA10, NPY5R, PRRC1, TTC27, NDUFAB1, ELAVL3,
CCL23, SP4, SHCBP1L, RND1, MYLK3, MED6, CGGBP1, MRPS15, PLA2G2A, PFDN4, BRINP3, DDX39A, KCNK7, LPAR4, KCNK10, ZNF287, ZNF701, VAX2, ACP6, DBT, LSM7, KCNG2, EXOSC7, CYP7A1, SMIM14,
THOC1, HTR7P1, POU6F1, RBMXL2, SPTLC3, BRD7P3, USP49, TRPM3, SLC12A4, KCNV1, CLEC10A, BLOC1S1, KIAA0586, ZNF771, FCN1, PTCRA, COLQ, IL9, NDUFB5, GNGT1, RPS27A, GTPBP10, ADH7, APOL2, CYC1,
GRAP, NRBF2, DCTPP1, ZNF141, CNTN2, STAR, MRPL18, HOXB8, LINC00474, ST18, RESF1, HEMK2, BRME1, CD36, PPIL6, MTRF1L, CSF3R, SEC22A, CFAP43, SPDEF, STAB1, TRPC6, PTPN4, TGM1, CRYBA4,
MIS18BP1, USP53, PATJ, RHCG, ITIH4, CRCT1, ASF1A, FOXE3, MPHOSPH10, CYP2C8, LILRA3, MGAM, CLEC5A, CFP, MCF2, LOC644450, PRRC2C, PARL, FCF1, TUBB1, REPS1, MTM1, CFAP46, HOXB3, HTATSF1,
PDE1B, ALDOAP2, TRMT9B, NANS, CYP4A22, MXD1, TLL2, GFER, HHLA2, BTC, PRAMEF11, HSPBP1, SLC35F5, WNT3, TXK, S100A9, CHRNG, FGL2, GBX1, BRF1, CHRD, ZSCAN9, CD28, TH, KCNN3,
PLAAT1, BAIAP2L2, PRSS2, NAP1L2, SLC27A5, IL37, ZNF165, ZNF391, ATP1A3, GOLGA2P5, PMFBP1, CEP295, CYP11B2, GPR4, CCR6, AGER, CHGA, IGSF9B, MAGEA8, LPA, POLE3, MMP28, HGFAC, DMC1, CTNNA2,
CDH8, FOXH1, PSMB5, GIPR, ROS1, NR1H4, MBTD1, RAI1, FAM131B, H3C8, NDUFA13, PMCH, GRM1, ZNF589, UTY, NAA50, LRRFIP1, REG1A, RASSF9, ERCC8, ZNF160, WNT2B, KNG1, CNPY2, MNDA,
VEZT, ANAPC5, LIPF, EXOSC1, HPSE2, FUT9, TWF2, SCARF1, PRKN, FOXC2, CEACAM8, MUC5B, B3GALT5, B3GALT2, ATP2B3, FAM224A, KLKB1, PDC, XYLB, KCNA5, CAB39, CCL4, ART3, CXCL11, CROCCP3,
NEDD8, SPIDR, TAS2R8, SOX3, CASS4, MYH7B, VHL, MRPS11, DLX6, HRC, SCRT1, ADGRB3, CSNK1A1, FLJ11710, RAMP1, USP2, CD163, CYP4F8, SLC13A2, MIR600HG, ORM1, TLL1, IL18R1, H2AJ, KLRA1P,
PLCE1, TRPV6, ADAM2, PRDM4, ADH6, SET, TDRD1, CHTOP, GRIA3, ANGPT2, ANKRD7, KEAP1, ABLIM3, CCR9, PHF7, SHANK1, TEF, MYOD1, RALBP1, ZNF814, GABRB1, DNAH3, TBX6, RPL24, PNO1,
HES2, CWH43, LRRC37A3, ZNF556, MAGEB3, GALNT6, CCDC70, LSM3, OR7E24, KCNA10, CRISP3, TBX1, NGLY1, CRTAM, RIOX2, POLR2H, SEMA3D, CNTN6, ICAM3, CACNA1C, PDE12, CCL17, MYT1L, HEXA-AS1, MYO19,
LAMB4, GFUS, TRPV4, PCDHGA8, RNF122, DYNLL1, NOTCH2NLA, TNNI3K, GLRA3, ALPK3, FRAS1, CRISP1, LINC00115, ZNF205, CPEB3, MAP3K13, ACKR1, ELAVL2, VNN1, KHDRBS3, GPRIN2, SNX27, CBLIF, THRA, DGAT1,
TNK2, ADAMTS20, IL20RA, ICAM4, DUSP21, CNGB1, LPCAT3, MYF5, RALGPS2, OSBPL1A, ADGB, LTC4S, TTPA, SRPK3, CLCA3P, NDUFB4, POLR1C, KTN1, VPS50, GNAT2, NEUROG3, CNGB3, MYL10, ADRA2B, DGCR6L,
GP6, PTBP2, TP53AIP1, EXD3, NR2E3, POM121L9P, ANXA2P1, SLC6A2, SEMA3E, GABRR1, CSE1L, SULT1E1, GFRA4, GLI3, IL3RA, PCDHA9, RARS2, MED27, GALR1, PTTG3P, HMHB1, ROM1, SPO11, PCDHB8, CAMKK2,
UBASH3A, FAR2, MYF6, LINS1, AKAP5, RHCE, PRX, PUM3, ZSWIM1, DAPP1, LILRA2, MYO3A, NRXN1, RPL7, MBL2, KCNJ12, EBF2, GON4L, TEDAR, CDR1, H2BC9, RPS28, HAPLN2, ARHGAP26, ERG,
PTAFR, TMED1, NDUFAF5, RSRC1, ZNF646, LLPH, CXCR1, PIWIL1, AKAP6, MRPL39, WNT7A, TAGLN3, POF1B, LHB, AIPL1, SSTR2, CASP5, TNNT2, H2AC17, CD19, FGFBP1, GPR87, TFF2, ADAMTSL3, ZNF85,
MED9, H1-6, MILR1, ZNF250, PSMD9, HP, CMKLR2, BTBD18, TPSAB1, TRPC3, BRIP1, FRK, RCOR1, BAG5, TFAM, FABP1, SCN10A, TTTY2, NR1I2, DMRT1, FSCN2, PAK5, NIP7, PRKY, CYP2W1,
PDE1A, SH3TC2, MAGIX, ZNF442, NPIPB3, POGZ, CCL24, RAE1, CFAP70, PLCB2, KRTAP1-3, ANKRD1, TNP2, CD55, MYO7A, SUPV3L1, RGS2, CFAP45, IFNA1, MEOX1, CYP2U1, HTN3, TSSK1B, CALCR, GJA4,
RPLP0, APEX2, SNRPC, FGF4, GYPA, EPB42, AMBN, AFM, AVIL, SIX6, SLC6A20, FGF14, DEF8, CSN1S1, IL36A, RETN, RBMX2, MPHOSPH6, LGALS2, RNF125, OR3A2, ZNF623, JPH2, IQSEC3, RGS13,
CRYBB2P1, TWSG1, UXT, POU6F2, GJA3, WSCD1, TFAP2B, VIP, KLRD1, THG1L, DSG1, TAF13, AQP4, GNL3LP1, FUT7, FAM162A, MYH3, TMEM212, MDM4, KEL, GRIK1, MSANTD2, FCER2, CLCA2, SLC22A6,
CORIN, COL4A3, ALDH8A1, ZNF443, DUX4L8, SCGN, SLC17A6, AGBL3, ABI2, ZNF787, LMO1, PLEK2, OR2C1, POLR2J4, C1orf174, CYP2C18, ATP2A1, ZNF155, PSPN, MAP3K19, KRTAP2-4, METTL13, PTCH2, IGF2-AS, MRPL58,
AQP1, MYO7B, IL36R, ARHGAP24, LRIT1, TUBA3C, EIF4E2, BCS1L, LSG1, TNPO2, UBL4A, HOXB1, RANBP3, LGI1, FGF16, CCL22, RSRC2, NTRK2, DCTN2, GABRD, CDH9, ATP6V1G1, UBIAD1, NFATC4, OGN,
HOXD12, MANBA, FAM120A, RHO, RGR, ST8SIA5, SLC18A1, ETV7, ADCYAP1R1, MTAP, GDAP1L1, TFB2M, GRM3, PRDX2, ARMC6, KLK5, NOX4, SERPINB4, INTS7, UBE3B, MS4A3, YES1, COX7A1, DKK4, TBC1D8,
UTS2, SST, DCHS2, TRPM1, LMX1B, BCL10, UGT2B4, CABP5, ZNF750, HTR6, NAA35, RAG1, KIF24, KLRC3, DNAJC28, UGT2A3, GLP2R, USP34, LIMD1, GNAT3, GPR171, ZNF471, ZNF749, POU3F3, HESX1,
CRYBB1, TSPAN2, DNAJC2, ELN, ZNF675, CDKN3, BMX, KLHL28, F2RL1, GLYAT, BTG4, FGL1, TEX11, FBXW4P1, KISS1, ASPN, MICOS10P1, PPIH, L1TD1, STEAP4, PWP1, PNN, IGLV1-40, TESPA1, VRK1,
OR2B6, C2CD5, F10, GRIN2B, PCDHA3, HOXA3, DRD1, CCL19, H2BC6, PAOX, TAL1, EPYC, IFNA21, SI, UTP20, RPAIN, CCR8, NCR1, PRR11, ST20, FLCN, ACAD10, NOX1, KCNA3, KIR2DS1,
PCDHA10, ITGA2, MARK1, CALB1, SYTL2, NEU3, TENT5C, CD1A, CDH3, FARP2, CD72, COL13A1, CBX5, INKA2, SH3GL2, ITGA9, SCAI, KRT1, S100G, GP1BA, SLC6A1, OLIG2, CD22, DPEP3, REG1B,
PODNL1, ASCL1, CCL7, SPN, L3MBTL1, TET3, GIPC2, LRRC2, TMEM126B, GRIA2, TMA7, PPY, ASTN2, ERN2, UNC93A, IGHV5-78, DKK2, CACNG1, DNAI4, ITGAE, PAX2, LMO7, GCM1, CDHR2, ESR2,
CTAGE11P, CYP2C9, PIK3CG, COG2, KRT3, TTC22, FNDC8, P2RY10, IGLV4-60, CUL9, CDH5, SLC30A4, ZBTB16, NPHP1, TFEC, C3orf36, HTR2C, CSNK1G1, SEMG1, SPATA7, IL17RA, POPDC2, AGMAT, ABCG5, WNT8B,
CAT, MOCS1, UPB1, CD34, RBM25, NOD2, FBXL8, RASAL2, ADORA3, CFAP69, MINDY3, AGTR2, CA5A, PGR, MYRIP, FDPS, RBP3, SPX, SLAMF8, SUMO4, IGLJ3, OPRM1, SLC38A4, CCL25, LOC646934,
NOP14, CDC14A, NLRP3, ZC3H15, SRPK1, KCNC4, PRG4, CLEC2D, BCAS1, APOBEC3A, TMEM100, ZNF280B, RYR2, NDUFS1, EEA1, GBA3, HEY2, CENPS, KIAA0408, RUNX1-IT1, LOC647070, MTNR1A, MIA2, SMR3B, MOG,
NOL10, H4C8, GP5, DLG5, NEIL1, CDHR1, UCK2, MRPL4, SMO, HSD17B1, GINS3, MLXIPL, NSUN7, RAPGEF4, DNAH9, RPL23AP32, USP13, H1-1, GABRR2, RGN, GC, SLC22A7, ASMT, SERPINA10, COL2A1,
MYH1, MRTO4, KCND3, NOVA2, SLC25A16, CLPP, ITIH1, VENTX, PCYT1B, BFSP2, GCK, UBFD1, TRAT1, LGALS14, FCN2, NFIX, HAUS2, GNRH1, CES1P1, CEP135, KIF14, PIN4, TTTY14, CCNH, C11orf21,
VILL, KCNH1, ARL15, NBPF10, MCHR1, SPON1, BTBD8, SPATA1, DHDDS, PILRA, KRT31, C9orf78, ELAPOR1, VBP1, PDSS2, SMAD1, KLF1, RBBP8, LRP1B, HBD, FRZB, MSI1, TIMM9, CLCA1, LOC257152,
THOC5, CACNA1S, RPGR, TRIM14, SV2C, ALX3, DNAJC4, FAM182A, SMAGP, SLC15A1, SIRT5, CLCNKB, RBM28, ACHE, PI4KB, ST8SIA4, MRPS28, SDHD, DELE1, DOK3, RIDA, TACR1, KL, PRPF31, MYL3,
GDPD2, ZNF419, SPTB, TLR6, ATF7, TBC1D30, SUMO2, RBM12B, IL17B, MAML3, MUC13, TRIM58, KAZALD1, ATP2C2, SLC8A2, CR2, TXLNG, IL1RAPL1, OAS1, FCGR2A, ICOSLG, LTB, PECAM1, PDIA2, FPR2,
ASMTL-AS1, FGF18, CYTIP, DMPK, TRBV10-2, ALDH3A2, KIF26B, MLLT1, ISG20L2, TCEAL2, CCL13, PLEKHS1, SLC26A4, AKR1D1, NDOR1, NDUFAF4, FOXA1, F11, CBFA2T3, EXOSC2, EPN1, LYVE1, KANSL2, RCHY1, PEX3,
NR5A1, INF2, NACA2, DNMT3A, EEF1D, LRRTM4, ANO2, DNM1L, DSN1, SLC5A4, PPARA, LINC00260, EHHADH, TRIAP1, SLC28A2, CEP162, SLC25A31, PKD1L1-AS1, GABRG2, ACBD4, RPL6, FGF22, HNF4A, NGFR, ZXDB,
HMGN5, CBLC, TOP1, VSX1, IGLL3P, HAGH, GLRX5, SLC66A1, DES, IQCH, CRYBA1, TXNRD1, KCNJ5, SLC25A30, ATMIN, FGF12, MRPL3, AP3B2, NRIP1, RIF1, LIN7A, NOS3, MRPS2, C1QTNF3, JCHAIN,
CRYBG2, PSD, SIM2, SLC18A3, IMPG1, TPSB2, SAMD9, EEF1E1, OXCT2, CEMP1, UGT2B15, NHP2, RPGRIP1, GPR25, NIT2, N4BP2L2-IT2, NRF1, BUD31, LY6D, HLF, PPP1R37, ANKRD36, EIF4A1, DNAJA1, TRD,
LDHC, SSX5, BAAT, IL12A, IFNA5, RPL39L, APOL5, MYL7, MTX2, TPMT, FARS2, FXR1, SRD5A2, PROX1, B4GALT3, MRPS34, ITCH, SLC6A7, GABARAPL3, CHRNA10, ATXN7L1, PRDX1, THAP11, WHRN, MED28,
BCLAF1, ZNF614, RPE65, DNAAF2, ETFB, EPHA5, PLAAT2, SLCO4C1, TSKS, TMEM144, GPR3, DRC11, AP4E1, FLJ11292, NUDT2, TRH, GTF2E2, CAPN9, BRDT, SIK2, IVD, ABHD5, S100A8, CASR, FCRL2,
IGHA1, TIMM17A, KRT24, EFNA3, GALNT8, GLP1R, ALPL, DEFB1, MARCHF1, DPM2, NDST3, ADISSP, PDE6D, TMEM11, TGM4, SUV39H2, RPS5, DBF4B, YOD1, DDX49, GPR162, CTAG2, ZNF407, AAMDC, CALCA,
SELE, MIP, CRNN, TNNT3, ONECUT1, SOD1, ABCD2, HNF4G, CCT4, FER1L4, TP53TG5, ZSWIM8, SLC9A2, F11R, ROBO4, MUC4, VNN2, CLDN14, FLT3LG, MOGAT2, SLC15A2, AFG3L2, ATG14, MRPL11, GABRA2,
MINAR1, PAFAH1B2, AMD1, LOC441204, ZNF571, MTHFS, CHRND, NHLH1, ZNF224, EMX2, CPLANE2, SEMA3F, TUBA4A, NRIP2, MMP12, HS3ST3A1, DSC2, CTNND2, KREMEN2, PGCKA1, C6, DUSP9, OR10H3, ALB, KCNJ15,
ABCC9, MGST2, MYH6, PRSS16, PAH, DLX5, METTL8, ZNF695, B3GNT3, CIRSR, KCNQ4, DGCR5, CMC2, LECT2, BPESC1, NME1, ADI1, TMEM74B, PDCL, GOLPH3L, POLR1HASP, TNF, NME5, PRDM9, TUBAL3,
BCL2L10, GAL, GUCA2B, PDX1, PPP4R3A, KRTAP4-7, PCBD1, ARVCF, EPS15L1, CHORDC1, APOOL, GRIA1, BABAM1, SHARPIN, EOLA2, CDKN2B, NRAP, DLEU1, H3C1, NPAS1, CPNE6, ZPBP, OXT, ATP5F1E, GTF2H3,
HJURP, ASGR1, TSHR, ZNF667, MRPL13, PPY2P, FASTKD3, PPP1R3A, YTHDC1, NEK1, GLRX3, KRI1, IL5RA, DAB1, GATB, PLA2G7, ODAM, DCAF1, COPS4, F13B, PAX9, BCAS2, SLC6A14, IL36G, DLEC1,
MC5R, MYL11, MRPL34, TRMT44, KCNA6, ELP5, CLNS1A, DHRS9, UQCRH, CBARP, ZNF550, KLRB1, BMP10, SENP7, KCNMB2, SAMSN1, IRAK1, ARMCX4, AMPD1, XCL1, PRCC, PPP2R2D, SKIL, SLC25A21, HAND2,
CACNG5, SPICE1, GNL2, MRPL57, TRMO, SLC22A3, RBMY2FP, PCNX2, GTF2E1, C5AR1, THAP4

Low expression (798):
DAZAP2 STAT3 KIF5B ZFAND3 CTNNA1 RAB5C MED24 PAFAH1B3 LMBRD1 SPMAP2 AP2A2 ZNF821 MTMR14 CASQ2 C1orf105 ATP13A2 STAU2 PHF10 NRAS DHX8 PJA2 ADM2 CDK17 LZTR1 GUSB
SPHK2 CASC3 MST1 TMPRSS11D VWA8 ELMO2 RETREG3 IRGC PHC1 RTN3 HGSNAT ZNF408 ZMAT4 GJB4 NAA60 ARHGAP1 RNF38 CTDSP2 IL1RAPL2 MYOZ1 CALM3 P4HB VPS33B FOXJ2 PRKCE
TBC1D13 SAP130 GTPBP2 ZC3H7A NPY6RP AQP9 RAB6B PSMD3 ING1 MAN2C1 PSG2 KIAA0930 RANGRF ANGPT4 TPP1 STAT5B GGNBP2 CACNB1 XPNPEP2 KAT2A SCAF8 SUN1 URGCP IL19 MAP4K1
S100PBP LSM14A NBR1 HEXA RTN2 ATP6AP1 TBC1D10B ADAMTS12 YPEL1 PICALM TRIM21 AMFR CIRBP TMEM168 TM9SF4 KDM3B SUPT6H GDPD3 FFAR3 GGPS1 LYPD3 LITAF CRY2 MBD1 SERPINB9
STAM PLAGL2 TRAK1 TMEM242 RNASEL GANAB PLEK ENTPD4 PHKA2 IGF2R CLPTM1 XCR1 APEH RNPEP ZNHIT2 CBX2 TREM1 YIPF3 G6PC2 ITM2B KLF2 PIGN PPP1R14D JOSD1 GALT
NCSTN KHNYN MS4A6A SRGAP3 CTSE AP3S1 PLGRKT RCBTB1 DELEC1 STAT5A HYOU1 KCNMB4 ADCY6 ARMC9 SEC24A FYCO1 GYS1 CD180 OS9 ATP6V0A1 SEMA4A RHD PDIA3 ATRN MON2
EIF4ENIF1 GRM2 PSAP RHOH R3HDM4 PRPH2 PGRMC2 TSPAN32 RHBDF1 CAPNS1 MSL1 SMARCE1 FANCL PROSER1 IL10RB BRPF1 TYR ATP2A2 MARK4 CANX ZCWPW1 PLIN1 LHPP HEXB TULP4
CD101 POLD4 ACLY FAM8A1 ZNF507 HMGCR SMURF1 CDK19 TMED2 OLFML3 VPREB3 SF3A2 PDE6G C1QB CPSF7 REL RRBP1 TOR1AIP1 ALG6 APBA1 CLEC1A SCAMP4 SERPINA6 DIPK1A BNIP3L
BRD1 PLD3 SLC6A4 GSTM2 CRLF3 IDH2 LILRA6 TAP1 ARMH3 CISH SURF1 SMNDC1 FES RASAL1 ADAM11 LGALS4 CHGB NEK11 WFDC2 CTSW LMAN1 PACSIN2 TBC1D2B ACSBG2 CDKN1B
LAMP1 HCAR3 ANKRD27 SAYSD1 MYCL KIR2DL1 SLC12A5 TM9SF2 CRYBB2 SCN5A RAB40C RSAD1 GRHL2 UBA2 PCTP NEU2 SYNJ1 ZBTB18 MAP7D1 PTEN CREBBP SLC25A1 STX12 CDC73 C3
OGDH LDAH MAD1L1 H2AZ2 DYRK1A GPX2 SPCS1 COPG1 MYOM2 CETN1 SLC9D1 ITGA8 CYB5R1 SEPTIN8 LYL1 PLXNB2 ILK WBP11 GCGR GUCY2C SLC43A1 KCNK13 ACACA ASMTL HEYL
SREBF1 GRID2 PSEN1 B3GAT1 RDH16 DPYSL2 CD81 DDIT4 LMO3 AGGF1 AQP8 EPPK1 DIP2C TRIM62 HCRTR1 RAD17 NOTCH3 CPD SCNN1G CPB1 HSD17B8 PRAF2 STX7 CCDC47 IL6
CGA SLC30A5 KLF8 CDK11A FMO1 LPGAT1 PSENEN NOTCH2 KRT2 MGRN1 CSF1R ALX4 LRRC37BP1 LIPC TMSB15A HTR1F RNF40 UGT2B28 RDH8 SLC30A1 RPL3L KLHL22 CDC16 ZBTB5 TAF7
PHF2 LPP DNASE1L2 THSD4 CDK20 CBLN1 ITIH2 ACKR5 MUC2 TAC3 CORO2B GPR68 RCVRN LYZL6 SERPINH1 YPEL5 KDM8 GGT1 MC3R IKBKB SLC7A9 ERLIN1 KLK8 CAST CYP26A1
CD27 MIER2 PNOC SLCO2B1 MAGEL2 SLC12A6 CELA3A PRDM11 MAN1C1 FRMD1 IRF9 NAPA LSAMP RNF111 NKX3-1 SOX10 LOC100507424 DDB2 LOC100131532 RAPGEF2 PHYH IGLV2-23 VPS26C BTBD3 LCT
PKD1P1 NCF1C ASL FSHR PIP4K2B TTLL4 BEST2 BMP15 CRLF2 CNNM4 APC SLC35F6 WIPF2 PIGR TGFBRAP1 HSPA5 RFPL3 NPTN GARRE1 SLC16A2 HS2ST1 APOBR KIAA0232 RAB38 RLBP1
GOLGA7 CYB5R3 CHAD SPRING1 VRK2 NDRG4 KCNC3 BTG3 GALK1 BATF MTSS2 CTLA4 TCF7L1 ECHDC3 PAMR1 LUZP4 RPS16 ARHGAP45 FLT3 EIF2B1 DPF3 RAB2A FASN CD300C GNAQ
P3H3 SALL2 MEX3C TMEM50A ABCF1 TAPBP TARP TCN2 CALCB SLC3A2 SLAMF1 ENTPD3 HOXA5 ATP7B ASIC3 PRMT7 ZFP36L1 INPP5B SHOX RENBP RHPN1-AS1 SPP1 CSF1 SSTR1 PPP1R12B
C1orf159 NEK7 CYP2A7 ENTREP1 CYB5A UTP14C TNFAIP2 PLEKHF1 NAGLU PIK3C2G DNAJB9 GNG5 ZBTB7C LINC00312 STXBP1 KCNMB1 ARL2 CLEC11A OPN1SW PPM1D TRBC1 RPS15 MOB3B GLB1 IFNGR1
IVNS1ABP UCP2 LOC155060 DUSP8 ZC3H4 LOC145678 ZNF318 SLC17A5 NTN1 CAPZB ARHGAP12 COPZ2 RUSF1 EFHD1 COL17A1 SCAMP2 VTN PLXNA3 PNRC1 TSC22D3 ASH2L GNA13 APLNR AVL9 HIP1
SLC39A2 CACNA2D1 PRF1 KIFAP3 PPP1R7 SEMA7A SEC63 PRY CCR4 CYBC1 AKR1B1 PYHIN1 DPP8 NFKB2 SLC29A3 FZD9 NDRG3 TP53 NPHS2 NDRG2 PSG6 CENPT GFRA3 GRM6 SAA4
KATNBL1 EGFL6 GDAP2 TMPRSS5 CFAP74 GORASP2 CKMT2 HPX GPA33 HMGCL C1orf21 HOXC5 RHOT1 ELMO1 HBEGF COG4 IER5 NNT FCN3 PGP CLCN6 CDX1 CTDP1 ADAM10 MICALL1
SH3GLB1 PRKAB1 PRMT2 PLXNA1 IL2RB ELOVL5 PANX1 NEK9 KDELR1 MC2R NCDN ARHGEF38 CD2AP CST5 FBXO46 RPS2P45 ZNF175 MEIS2 RNF113A ZNF133 ST13 ITGA10 ZNF446 PARM1 NDST2
STX6 DEFB4A WWOX SDHC KCNS1 XRCC1 UNC50 ARPC5 BICDL1 NEUROD4 CA5B FOXRED2 POLR2E ARFGAP3 RHOB DENND1A SLC1A4 ACP2 GPR143 TOM1L2 LAMC1 PHF11 DIDO1 CAMK1G VWF
STK24 RALYL PLA2G2E NEU1 RGL2 NUCB1 PTPN7 DNAJC16 DNAJC7 KCNJ1 TNFRSF10B COLEC10 ATP6AP2 PPP1R10 PGAP6 PKP4 NUDCD3 SLC7A5 PAX7 PGBD5 APOL6 WDR26 LEPROTL1 TMEM183A XBP1
SLFN12 NT5M TMEM106B CCN5 TXNDC15 SEC23B CHAT ABCF2 CDC34 HPS6 CD53 DDOST OGFOD3 FMOD ZMYND11 DYSF HIVEP3 WBP2 UBQLN3 ATP1B3 PTPRCAP AMBP RAB3D NR4A3 VEGFA
COPA YWHAZ ERBIN ITGB5 CAP1 S1PR4 SCN1B RAB6A KLRG1 ENO2 FASTKD4 SIK3 THRAP3 GNB5 CCDC177 KIRREL1 TMEM184B GGT5 RAMP2 BCAS3 SLC6A13 SVIL WDR41 H1-10 VN1R1
TM4SF4 RUBCN ALG12 FMO4 MSRB2 KLF3 SNAP25 PADI2 BSG HYAL3 CNP ABL2 PSMC3 GET1 RASA2 ADIPOR2 SLC35E2B CD99 BHMT FGD2 INSIG1 MPP2 AMOT INHBC CTDSPL
LRP10 LY6G5C OSBPL9 CD177 P2RY4 LOC441601 EMC1 ITGAV BTAF1 B3GNT1 PDIA6 CHEK2 CHAC1 ACO1 SNX17 NPAP1 MRNIP KIR2DS5 SLC9A5 FTO ORAI3 TCF7L2 WDR19 RPN1 SWAP70
TTC33 FAF1 AGRN CD80 C1R CDK12 PPIB CLEC16A SCD ECH1 TCIRG1 ARFGEF2 CSF2 MORF4L1 TTR CLASP1 LRRC32 BACH1 KIR2DL2 TRIM68 PEX12 MX2 PXMP4 RAC3 CHRNB1
DENND2D LBX1 KANSL3 CCR10 SIDT2 EPM2AIP1 CRYZL1 AARS1 ADAMTS2 AGPAT3 LAMA1 AGRP GPI RPN2 UFSP2 TLX3 GALR2 RASSF2 OSBPL3 PEMT PTGDS CRHBP NSUN3 PUDP DNAJC15
FAM234B ECE2 NR1I3 BABAM2 CIDEC HLA-C TBKBP1 P2RY6 CELP NACC2 FBXO2 SPTBN5 ARSB PDS5B LEFTY1 SEC61A1 TLR4 ELF2 VEGFD SH3TC1 TMEM140 MAPK14 DCP2
